Organism: Homo sapiens
Source: Harmonizome dataset GeneRIF Biological Term Annotations
Set type: biological term
Association: gene-biological term associations from literature-supported statements describing functions of genes
Measurement: association by literature curation

Genes (7):
ADAM15, CSNK2A1, CSPP1, NPHP1, PACS1, RPGRIP1L, SNX33

Gene list: nephrocystin
